GO term: regulation of cardiac muscle cell action potential involved in regulation of contraction
Species: Canis lupus familiaris
Database: Gene Ontology annotations
Description: Any process that modulates the frequency, rate or extent of action potential creation, propagation or termination in a cardiac muscle cell contributing to the regulation of its contraction.
Identifier: GO:0098909
Parent terms: is a regulation of cardiac muscle cell action potential; part of regulation of cardiac muscle cell contraction
Aspect: biological process
Evidence codes: IEA electronic annotation

Genes annotated directly (3):
- HCN4 (hyperpolarization activated cyclic nucleotide gated potassium channel 4): involved in, IEA
- CAV3 (caveolin 3): involved in, IEA
- CAV1 (caveolin 1): involved in, IEA
